# NKX2-6 (NK2 homeobox 6)

Organism: Homo sapiens
Source: ChEA3 tissue library, breast
Content: genes co-expressed with the factor in samples of this tissue

Co-expressed genes (300):
CTD-2302E22.5, RP11-6B19.3, RP11-356C4.6, RP11-146E13.5, BMS1P8, RP11-576C12.1, RPL34P29, OR51S1, KRT8P19, AC138035.3, RP11-557B9.1, TRAJ55, MRPS36P2, TRAJ11, RP11-277E18.2, SPATA31F2P, R3HDM4, OR7A18P, AC114814.2, RP11-11A5.1, DMRTB1, IMP3P1, AC068831.12, CYCSP43, POM121L10P,
LA16C-60H5.7, RP11-345P4.11, FGFR3P1, CTD-2555K7.3, DUSP8P2, RP5-998G20.1, U51561.1, IZUMO1R, RPSAP34, RP11-508N22.6, SHC1P1, CICP7, RP11-20P5.2, DPEP3, ACNATP, C10orf62, MTND2P17, AC093166.2, NPAP1P6, TRAJ24, GAPDHP45, ACTL7B, OR2P1P, TMEM17, RP11-193I22.2,
RP4-562J12.1, RP11-629O1.4, MRPS21P2, PPIHP1, RPSAP66, NYX, LCN1P1, PURA, PEAK3, SPMAP1, CLRN2, AC002523.1, KCTD9P6, MAG, OR10H1, RP1-159M24.1, ZNF555, GYG1P1, ADAMTSL1, DAGLB, IL17B, ECM1P2, MARK2P17, GNAT1, LY6L,
SLC4A9, KRT74, TCEAL6, OR4A4P, UGT2A2, FGF6, ETF1P1, AC097523.1, OR2L1P, DNM1P24, RP11-548K12.7, RP11-638I2.10, OR4B1, CAPZA3, RP1-169K13.3, TRBJ1-2, NUS1P3, MTRF1LP2, PHOX2B, DMC1, RP11-139G7.1, DRD3, CTD-2544L4.1, UBBP3, CH507-236L23.5,
TRBJ2-3, RP11-142L4.2, RP11-963H1.1, LHFPL1, AIG1P1, GLUD1P3, RP11-360D2.1, AC062016.2, SLC25A36P1, TAAR2, TAS1R2, RP11-351O2.2, RP11-570J4.2, IFNA10, BNIP3P7, RP11-507D14.4, POU5F1P6, SERPINA2, RP11-420L9.2, BCAR1P2, TMEM235, AC104131.1, GGTA2P, RP11-47G11.2, GAPDHP23,
PLPP4, AC006130.4, FATE1, TRBJ1-4, OR4G4P, AC111200.7, TBCAP3, CRLF2, KRTAP4-5, AP001052.1, MARCHF11, IFNLR1, RP11-344N17.6, GLTPD2, RP11-548K12.6, RP11-959I15.1, OR6J1, NANOGNBP3, LGI3, AC024060.1, RP11-792A8.1, CBFA2T2, NTSR2, CICP4, TMEM229A,
AC006022.4, ASIC2, KRT27, RP13-672B3.5, H2AZP4, IGHVII-78-1, RP11-29B11.5, HMGB3P7, OR1A1, AF238378.7, RBM22P1, KRTAP5-5, TRBV13, CTC-273B12.7, TNRC18P2, RP11-1396O13.2, POM121L4P, RP11-417B4.3, RUFY3, MTND6P5, KRTAP10-3, SLAMF1, CTD-2649C14.1, GPR83, CICP19,
ALG1L15P, RP11-395C3.1, CDNF, KRT8P34, RP11-424C20.2, EEF1DP4, CTDP1, RPL7AP61, RP11-810H18.1, TMEM97P1, AC013399.3, HIGD1AP14, MPC1L, MAJIN, CST13P, RRP7A, ZAN, RP11-492D6.3, REG1B, TRBV10-2, RP11-43D4.2, DNAJB1P1, MUC17, MBP, MAGEA10,
PYY2, RP11-116B19.2, LCN9, RPL18AP16, RP11-19G24.1, CYCSP52, KIR2DL2, RPSAP15, PTP4A1P3, KLHL40, R3HDML, OR2T27, AC104308.2, SERPINH1P1, AQP2, RP11-457I16.4, CCDC166, SALL4P6, RBM8B, MTCO1P52, PDE4C, OR4A42P, MRGPRX3, MICD, OR52N1,
CCR12P, GAPDHP21, KRTAP4-1, TRBJ2-5, RP11-216N14.5, AC005722.4, IL3, DENND1C, SFPQP1, NR1H3, RP11-1360M22.2, GRAMD4P6, FKBP11, ADAD1, HNRNPA1P39, OR4C14P, RP11-1081M5.3, CLUHP3, BPIFB4, TEX55, MTND1P11, CD2, CCN6, PEX11G, RP11-274B21.12,
GLT6D1, DUSP8P1, SIGLEC21P, ATOH7, AC010240.3, SSTR4, TRBJ1-1, ATP4A, RP11-368P15.1, RFKP2, GLUD1P2, RP11-152F13.13, ENPP7P3, GOLGA2P4, CTD-2010I16.1, TTBK1, CYP51A1P3, HMGN1P2, REG1CP, SMAD4, TRAJ23, PGA5, RP4-654C18.1, OR2L2, CTC-295J13.3,
GAPDHP48, ZMYND15, OR6R2P, CHRM2, IGKV2D-18, TRBJ2-7, RPA4, SIGLEC12, GAPDHP32, PRSS36, CAPN14, KLF2P1, OPN4, NKX2-3, OR7A1P, SSX6P, RIBC1, TRBV4-3, LIPM, CACTIN, GRID2IP, RP11-24M17.5, OR2A7, RP11-404G16.2, SLC36A3
